Allergic Bronchitis
Homo sapiens, Harmonizome dataset DisGeNET Gene-Disease Associations

Link: https://www.disgenet.org/browser/0/1/0/C1260881
Set type: disease
Association: gene-disease associations curated from genetic association studies
Measurement: genetic association by data aggregation from genome-wide association and other genetic association studies

Genes (8):
ADAM33 KAT5 PLA2G10 PLA2G1B PLA2G2A PLA2G4A PLB1 YWHAZ
